Organism: Danio rerio
Source: Gene Ontology annotations
Aspect: biological process
Evidence codes: IBA biological aspect of ancestor

Genes annotated directly (1):
- daglb: involved in, IBA

GO term: diacylglycerol catabolic process
The chemical reactions and pathways resulting in the breakdown of diacylglycerol, a glyceride in which any two of the R groups (positions not specified) are acyl groups while the remaining R group can be either H or an alkyl group.
Identifier: GO:0046340
Synonyms: diacylglycerol breakdown; diacylglycerol catabolism; diacylglycerol degradation; diglyceride catabolism
Parent terms: is a diacylglycerol metabolic process; is a acylglycerol catabolic process
